Organism: Rattus norvegicus
Source: Gene Ontology annotations
Aspect: biological process
Evidence codes: ISO sequence orthology

Genes annotated directly (1):
- Akap5 (A-kinase anchoring protein 5): acts upstream of or within, ISO

GO term: amylase secretion
The controlled release of amylase from a cell.
Identifier: GO:0036394
Synonyms: amylase release
Parent terms: is a protein secretion
